Gene set: Regulation of Chromosome Segregation (GO:0051983)
Species: Homo sapiens
Database: Enrichr library GO Biological Process 2026
Set type: genes annotated to a Gene Ontology biological process
Resource: http://www.geneontology.org/

Genes (20):
- SMC5 (structural maintenance of chromosomes 5)
- ZNF207 (zinc finger protein 207)
- PPP2R2D (protein phosphatase 2 regulatory subunit Bdelta)
- CSNK2A1 (casein kinase 2 alpha 1)
- SMC6 (structural maintenance of chromosomes 6)
- HORMAD1 (HORMA domain containing 1)
- CSNK2A2 (casein kinase 2 alpha 2)
- CDC6 (cell division cycle 6)
- PPP2R2A (protein phosphatase 2 regulatory subunit Balpha)
- RAD18 (RAD18 E3 ubiquitin protein ligase)
- AURKB (aurora kinase B)
- BUB1 (BUB1 mitotic checkpoint serine/threonine kinase)
- IHO1 (interactor of HORMAD1 1)
- KIF2C (kinesin family member 2C)
- PUM1 (pumilio RNA binding family member 1)
- KIF2B (kinesin family member 2B)
- PUM2 (pumilio RNA binding family member 2)
- NUMA1 (nuclear mitotic apparatus protein 1)
- C9orf78 (chromosome 9 open reading frame 78)
- RMI2 (RecQ mediated genome instability 2)
